Organism: Homo sapiens
Source: miEAA, NPInter precursor

microRNAs (6):
hsa-mir-148a hsa-mir-148b hsa-mir-181c hsa-mir-181d hsa-mir-196a-2 hsa-mir-421

microRNA set: ZFAS1
